Relations of Homo sapiens COL9A3 in MSigDB transcription factor motif sets, through Pathway Commons

COL9A3 has its expression controlled by SP1; TCF3.